Set: PRKCD human kinase ARCHS4 coexpression
Species: Homo sapiens
Database: Enrichr library ARCHS4 Kinases Coexp
Set type: genes whose expression correlates most with the named gene across public RNA-seq samples
Resource: http://amp.pharm.mssm.edu/archs4

Genes (299):
ABCA7 ABTB1 AC018755.18 ADAM8 ADCY7 ADGRE1 ADGRE2 ADGRE3 ADGRE5 ADGRG3 AKNA ALOX5 ANXA11 AOAH AP5B1 APBB1IP AQP9 ARAP1 ARHGAP27 ARHGAP30 ARHGAP4 ARHGAP45 ARHGAP9 ARHGEF1 ARRB2
ATG16L2 ATP2A3 BCL3 BCL6 C19orf38 C5AR1 CCDC88B CCR1 CD14 CD300LB CD4 CD53 CDC42SE1 CEACAM3 CEBPB CFP CHST11 CHST15 CLEC12A CLEC4E CLEC7A CORO1A COTL1 CSF2RB CSK
CTDSP1 CTSS CTSZ CXCR1 CXCR2 CYBA CYBB CYBC1 CYTH1 CYTH4 DBNL DEF6 DENND3 DENND4B DNM2 DOCK2 DOCK8 DOK3 DPEP2 DYSF EFHD2 EHBP1L1 EHD1 EMILIN2 EVI2B
FAM157A FBRS FCER1G FCGR2B FCGR3A FCGR3B FCGRT FCN1 FERMT3 FFAR2 FGD3 FGR FLOT2 FMNL1 FPR1 FPR2 FRAT1 FRAT2 GIMAP8 GLT1D1 GMIP GNAI2 GNB2 GPSM3 GRB2
GRK2 GRK6 GRN HCAR2 HCLS1 HK3 HLA-A HLA-B HLA-C HLA-E HRH2 ICAM3 IFNGR2 IL10RA IL17RA IL6R IMPDH1 IRF5 IRF7 ITGAM ITGAX ITGB2 ITM2B JAML KCNAB2
KCNQ1 KDM6B KLF13 LAPTM5 LCP1 LCP2 LFNG LGALS9 LILRA1 LILRA2 LILRA6 LILRB1 LILRB2 LILRB3 LITAF LRCH4 LRP10 LRRC25 LSP1 LST1 LYN MAN2B1 MAP3K11 MAP3K3 MAPKAPK2
MCL1 MGAT1 MMP25 MNDA MOB3A MPEG1 MSRB1 MX2 MYD88 MYO1F MYO1G MYO9B NADK NBEAL2 NCF1 NCF1B NCF1C NCF2 NCF4 NCKAP1L NFAM1 NFKB2 NINJ1 NLRC4 NOD2
NPL NRROS OGFR OR52K3P OSCAR P2RY13 PADI4 PARP10 PARVG PIK3AP1 PIK3CD PIK3R5 PILRA PLBD1 PLCB2 PLEKHO1 PLEKHO2 PNPLA6 PPM1M PPP1R18 PPP1R9B PPP6R1 PREX1 PRMT2IP PROK2
PSD4 PSTPIP1 PTAFR PTK2B PTPN6 PTPRJ R3HDM4 RAC2 RAPGEF1 RARA RASGRP4 RASSF2 RASSF5 RELT RGS14 RGS19 RHOG RIN3 RNASET2 RNF166 RNF19B RNPEPL1 RPS6KA1 RXRA SAMHD1
SAP25 SASH3 SBNO2 SECTM1 SELPLG SEMA4A SH3BP1 SH3BP2 SHKBP1 SIGLEC10 SIGLEC14 SIGLEC5 SIGLEC9 SIPA1 SIRPA SIRPB1 SIRPB2 SLC11A1 SLC12A9 SLC15A3 SLC43A2 SLC46A2 SLC6A6 SMAP2 SPI1
STAT6 STK40 STX11 STXBP2 SUN2 SYK TAP1 TAP2 TBXAS1 TCIRG1 TFEB TGFB1 THEMIS2 TLN1 TLR1 TLR2 TLR4 TLR8 TMEM127 TNFAIP2 TNFRSF10C TNFRSF14 TNFRSF1A TNFRSF1B TNFSF13
TNIP1 TRAPPC14 TREM1 TRIM25 TRPM2 TYK2 TYMP TYROBP UBALD2 UNC13D UNC93B1 USF2 VASP VAV1 VNN2 VSIR WAS WIPF1 XPO6 YPEL3 ZBTB7B ZDHHC18 ZNF710 ZYX
